TG(16:1(9Z)/18:3(9Z,12Z,15Z)/20:4(5Z,8Z,11Z,14Z))
Homo sapiens, Harmonizome dataset HMDB Metabolites of Enzymes

Link: http://www.hmdb.ca/metabolites/HMDB48930
Set type: metabolite
Association: protein-metabolite associations by manual literature curation
Measurement: association by literature curation

Genes (34):
- APOA1 (apolipoprotein A1)
- APOA4 (apolipoprotein A4)
- APOA5 (apolipoprotein A5)
- APOB (apolipoprotein B)
- APOC3 (apolipoprotein C3)
- APOE (apolipoprotein E)
- CD36 (CD36 molecule (CD36 blood group))
- CEL (carboxyl ester lipase)
- CES1 (carboxylesterase 1)
- CETP (cholesteryl ester transfer protein)
- CPT1A (carnitine palmitoyltransferase 1A)
- CPT1B (carnitine palmitoyltransferase 1B)
- CPT2 (carnitine palmitoyltransferase 2)
- DGAT1 (diacylglycerol O-acyltransferase 1)
- DGAT2 (diacylglycerol O-acyltransferase 2)
- LIPA (lipase A, lysosomal acid type)
- LIPC (lipase C, hepatic type)
- LIPE (lipase E, hormone sensitive type)
- LIPF (lipase F, gastric type)
- LIPG (lipase G, endothelial type)
- LPL (lipoprotein lipase)
- MGLL (monoglyceride lipase)
- MOGAT1 (monoacylglycerol O-acyltransferase 1)
- MOGAT2 (monoacylglycerol O-acyltransferase 2)
- MOGAT3 (monoacylglycerol O-acyltransferase 3)
- MTTP (microsomal triglyceride transfer protein)
- P4HB (prolyl 4-hydroxylase subunit beta)
- PLB1 (phospholipase B1)
- PNLIP (pancreatic lipase)
- PNLIPRP1 (pancreatic lipase related protein 1)
- PNLIPRP2 (pancreatic lipase related protein 2 (gene/pseudogene))
- PNPLA3 (patatin like domain 3, 1-acylglycerol-3-phosphate O-acyltransferase)
- PNPLA4 (patatin like domain 4, phospholipase and triacylglycerol lipase)
- SLC27A1 (solute carrier family 27 member 1)
